Phenotype: Proximal tibial and fibular fusion
Species: Homo sapiens
Database: Human Phenotype Ontology gene annotations
Description: A developmental defect characterized by the abnormal fusion of the proximal tibia and fibula.
Identifier: HP:0005892
Synonyms: Fusion of innermost shinbone and calf bone; Proximal tibiofibular synostosis
Parent terms: is a Synostosis involving the fibula; is a Synostosis involving the tibia

Genes with this phenotype in their diseases (2):
- POR (cytochrome p450 oxidoreductase): Congenital adrenal hyperplasia due to cytochrome P450 oxidoreductase deficiency (ORPHA:95699, very rare)
- GLI3 (GLI family zinc finger 3): Isolated tibial hemimelia (ORPHA:93322, occasional)
